# Islet Cell Adenomatosis

Organism: Homo sapiens
Source: Rat Genome Database disease ontology annotations
Evidence codes: IAGP association of genotype and phenotype

Genes annotated directly (1):
- MAFA (MAF bZIP transcription factor A): IAGP from OMIM; IAGP from ClinVar PMID:25741868

Identifier: DOID:9004540
Synonyms: INSDM; insulinomatosis and diabetes mellitus
Parent terms: is a Islet Cell Adenoma
